Organism: Homo sapiens
Source: Alliance of Genome Resources disease annotations
Evidence codes: IAGP association of genotype and phenotype

Associated genes (1):
- RAB11B (RAB11B, member RAS oncogene family): implicated, IAGP

Disease: neurodevelopmental disorder with ataxic gait, absent speech, and decreased cortical white matter
An autosomal dominant intellectual developmental disorder characterized by severely delayed psychomotor development apparent from infancy including delayed and difficulty walking, intellectual disability, and absent speech; decreased cortical white matter often with other brain anomalies; and variable additional features including hip dysplasia, tapering fingers, and seizures that has material basis in heterozygous mutation in the RAB11B gene on chromosome 19p13.
Identifier: DOID:0070753
Synonyms: NDAGSCW; RAB11B-RELATED CONDITION
Parent terms: is a autosomal dominant intellectual developmental disorder; is a Leukoencephalopathies
